Organism: Saccharomyces cerevisiae
Source: YeastEnrichr library Pfam Domains 2019
Set type: genes whose proteins contain a domain or belong to a family

Genes (10):
- AYR1 (acylglycerone-phosphate reductase)
- ENV9 (Env9p)
- ERG27 (3-keto-steroid reductase)
- FOX2 (bifunctional hydroxyacyl-CoA dehydrogenase/enoyl-CoA hydratase FOX2)
- IFA38 (ketoreductase)
- IRC24 (sepiapterin reductase family protein IRC24)
- OAR1 (3-oxoacyl-)
- SRL4 (Srl4p)
- TDA5 (Tda5p)
- TSC10 (3-dehydrosphinganine reductase)

Gene list: adh short
